GPBP1 (GC-rich promoter binding protein 1)
Homo sapiens, ChEA3 tissue library, retina

Content: genes co-expressed with the factor in samples of this tissue

Co-expressed genes (299):
GDAP1, PDIK1L, ZNF510, CCDC181, PRKACB, GKAP1, RUFY3, EPB41, COA5, EPB41L5, VPS36, DOP1A, ZNF502, CILK1, PRKRA, AFTPH, ARMC8, ZDHHC17, ARL6, EML1, COX20, FBXO3, ZNF34, YTHDC1, MARCHF1,
FAM184A, SAXO6, TOP2B, KMT5B, SMIM13, LCA5, CRBN, KDM5B, TTC32, CCDC191, PHYHIPL, CLASP2, PAIP2, ACVR2A, NEUROD1, PPM1A, OLFM3, IFT88, ANKRD46, EPM2AIP1, MARK1, CNOT7, NCOA2, RP11-213G2.3, CADM1,
RSBN1, MAP2, TRAK1, KIF3A, RGS16, RLF, SLU7, MATR3, NRCAM, ESRRG, SYT1, ATXN7L3B, KAT2B, EPHA3, BTBD8, RAB28, PPFIA2, TSLIG2, BRAF, TRIB2, AGO4, KIAA0232, TRIM9, RSBN1L, MAGI3,
AASDH, RNF146, RHOT1, ZCCHC10, SLC35F1, FAM8A1, NEK4, HMGN3, ZNF879, KBTBD2, AGGF1, USPL1, TRIM2, SSX2IP, MATCAP2, ZNF33A, ZNF197, FSD1L, SNHG33, TXNDC16, RALGPS2, KLHDC2, CEP15, BTRC, NKAPD1,
TMEM244, CADM2, CNGA3, PPM1L, PRKAR2B, TADA1, ZBTB18, SESN1, USP47, EPC2, ORMDL1, HEATR5B, MACO1, STRBP, ZNF10, ASNSD1, RPS27P25, FBXO21, FAM161A, MTURN, STXBP5L, DENND5B, ZNF354C, PTPN13, TRIM23,
SETD2, NR1D2, SRPK2, DCAF17, ZNF25, ARID4B, CRB1, ZNF883, CTR9, DIRAS2, SVOP, SEC24B, ZBTB34, SLAIN1, NT5C2, ADCY1, MTMR9, XPA, CERKL, DCAF8, SLC25A12, ZHX1, PPP1R9A, ICA1L, ID4,
FAM168A, SENP6, TERF2IP, FAM219B, WAC, ANKRD33B, RBM18, ARL14EP, H2AZ2, PAN3, SCAF8, UNC13B, ZSCAN26, IQCB1, HFM1, MSI1, PPM1E, NAB1, VPS45, WASF3, DNAJC12, ASTN1, CTBP2, CXXC4, THAP9,
FZD3, EML5, BEND5, ZNF30, CELF6, AUH, SYT9, KIF1B, LZTFL1, PEX1, WDR17, NLK, KIFAP3, C9orf72, AP3M2, KAT6A, EPB41L2, LRRC49, MGARP, ZNF512, EPM2A, TMEM74, MREG, RIMBP2, STAU2,
ELF2, HSF2, UBR3, BTAF1, DCLK2, REPS1, SP4, UBA5, DNM1L, AKT3, AKAP9, PCMTD2, IMPG2, LAMTOR3, ZNF514, TMCC1, CBLN1, TRIM52, CWF19L2, PLCL2, AGAP1, CACNA2D2, LSM11, VEZF1, ARFGEF1,
C1QTNF3-AMACR, PHF3, ZNF654, PROM1, GPM6B, FAM234B, TUB, ZNF518A, DCLK1, MYNN, ZNF608, REV1, GLCCI1, TRAPPC13, BMI1, BMAL1, GPM6A, ARB2A, CH17-472G23.4, KCTD7, GRIA4, UBL3, ATF2, MYT1, ATP2B1,
GABRB3, CPE, SCG3, RGS8, PRPSAP2, CASD1, PCARE, KIF2A, ZRANB1, DNAJC27, SCRN3, BBIP1, MRLN, PCDHA11, KLHL12, MIOS, TBCCD1, ZBED8, RORA, ZFP62, ZNF638, BBS4, WDR35, JMY, SAMTOR,
KANSL2, FAM168B, MICU3, PWWP2A, SF3B1, C2CD5, PCM1, INPP5F, RNF170, CASTOR3P, CLASP1, MMD2, NCOA1, KMT2E, FBXL5, LRIT3, B3GAT2, DYNC1LI1, CCSAP, RMND5A, TOMM70, CELF4, PHF10, MAPK8
